Relations of Homo sapiens CHUK in curated interaction databases, through Pathway Commons

CHUK interacts with ACTG1 (IntAct) [PMID 14743216]; AKT1 (IntAct/BioGRID/HPRD) [PMID 10485710, 10485711, 11278366, 15710601, 15800029, 17660512 and 1 more]; AKT2 (BIND/HPRD) [PMID 12048203]; AMBRA1 (BioGRID) [PMID 30217973]; ANKHD1 (HPRD) [PMID 14743216]; APOA1 (BIND) [PMID 15494311, 15808510]; ARRB1 (HPRD) [PMID 15173580]; ARRB2 (IntAct/BioGRID/HPRD) [PMID 15173580, 17620599, 25241761]; ATG16L2 (BioGRID) [PMID 23563314]; ATM (BIND/BioGRID) [PMID 15494311, 15808510, 32731169]; ATR (BioGRID) [PMID 21466675]; AURKA (IntAct/DIP/BioGRID/HPRD) [PMID 17939994]; BBC3 (BioGRID) [PMID 21997190]; BCL10 (BioGRID/HPRD) [PMID 11113112, 14695475, 22547678]; BCL2 (BioGRID) [PMID 22262057]; BCL3 (BioGRID) [PMID 28689659]; BIRC2 (BIND) [PMID 15494311, 15808510]; BIRC3 (BIND) [PMID 15494311, 15808510]; BTRC (BIND/BioGRID) [PMID 12504025, 15994554]; C10orf88 (BioGRID) [PMID 33961781]; CALM2 (IntAct) [PMID 14743216]; CANX (IntAct/BioGRID) [PMID 32707033]; CAPZA1 (IntAct) [PMID 14743216]; CARD11 (BioGRID) [PMID 16356855, 18625728]; CASP8 (BioGRID/HPRD) [PMID 11002417].
CHUK interacts with CCNA2 (BIND) [PMID 15494311]; CCND1 (BIND) [PMID 15494311, 15808510]; CCNF (BioGRID) [PMID 36114006]; CCT8L2 (BioGRID) [PMID 33961781]; CD40 (BioGRID) [PMID 20614026]; CD82 (BIND) [PMID 15494311, 15808510]; CDC37 (BIND/IntAct/DIP/BioGRID/HPRD) [PMID 11864612, 14743216, 21903422, 24189400, 25036637, 32707033 and 2 more]; CDC73 (BioGRID) [PMID 22863883]; CDKN1B (IntAct) [PMID 23602409]; CENPE (BIND) [PMID 15494311]; CFTR (IntAct/BioGRID) [PMID 26618866]; CHEK1 (HPRD) [PMID 17962807]; CHRND (BIND) [PMID 15994554]; CIAO2A (BioGRID) [PMID 33961781]; CLTC (IntAct) [PMID 14743216]; CLU (BIND/BioGRID) [PMID 15808510, 20028970]; CNGB3 (BIND) [PMID 15808510]; COMMD7 (BioGRID) [PMID 26060140]; COPB2 (HPRD) [PMID 14743216]; COPS3 (BioGRID) [PMID 23636414]; COPS5 (BioGRID) [PMID 19656241, 23636414, 31950832]; CPSF6 (BioGRID) [PMID 35271311]; CREBBP (IntAct/BioGRID) [PMID 11971985, 12789342, 14597638, 17434128]; CSF2RA (HPRD) [PMID 12637324]; CSNK2A1 (BioGRID) [PMID 9914500].
CHUK interacts with CSTF3 (BIND) [PMID 15494311, 15808510]; CTNNB1 (BioGRID/HPRD) [PMID 11527961, 12589056]; CTSD (BIND) [PMID 15494311, 15808510]; CUEDC2 (BioGRID) [PMID 18362886]; CUL1 (BioGRID/HPRD) [PMID 14743216, 17914462, 36736316]; CUL3 (BioGRID) [PMID 35563538]; CUL4A (BioGRID) [PMID 32235678]; CXCL10 (BIND) [PMID 15494311]; CXCL8 (BIND) [PMID 15494311]; DBN1 (IntAct/BioGRID) [PMID 32707033]; DCUN1D5 (BioGRID) [PMID 29958295]; DDB2 (BIND) [PMID 15494311, 15808510]; DDX3X (HPRD) [PMID 14743216]; DHX29 (BioGRID) [PMID 22939629]; DHX40 (BioGRID) [PMID 22939629]; DLG2 (BIND) [PMID 15494311, 15808510]; DNAI2 (BioGRID) [PMID 33961781]; DNMBP (IntAct) [PMID 20855622]; DUSP1 (BioGRID) [PMID 10022904]; E2F4 (BioGRID) [PMID 18542057]; EBAG9 (BIND) [PMID 15808510]; EEF1A2 (IntAct) [PMID 14743216]; EEF1AKMT3 (BioGRID) [PMID 33961781]; EGLN3 (BioGRID) [PMID 23732909]; EHD1 (BIND) [PMID 15494311, 15808510].
CHUK interacts with EIF2AK2 (BIND/BioGRID/HPRD) [PMID 10648614, 10723127, 10848580, 11313968]; ELAVL1 (BioGRID) [PMID 23115237]; ELP1 (BIND/BioGRID/HPRD) [PMID 9751059, 10094049]; ENPP2 (BIND) [PMID 15808510]; EP300 (BioGRID) [PMID 19838210]; EPHA3 (IntAct/BioGRID) [PMID 32707033]; ERBIN (BioGRID) [PMID 22547678]; ERC1 (BioGRID) [PMID 15218148]; ESR1 (BIND/BioGRID/HPRD) [PMID 15808510]; EVA1B (BioGRID) [PMID 33961781]; EXT1 (BIND) [PMID 15808510]; FADD (IntAct/BioGRID) [PMID 30561431]; FANCA (BioGRID) [PMID 12210728, 14499622]; FBL (HPRD) [PMID 14743216]; FBXO8 (BIND) [PMID 15494311]; FBXW11 (HPRD) [PMID 14743216]; FBXW7 (HPRD) [PMID 14743216]; FGF2 (BIND) [PMID 15494311]; FGF4 (BIND) [PMID 15494311, 15808510]; FGFR1 (BIND) [PMID 15808510]; FKBP5 (BIND/IntAct/DIP/BioGRID/HPRD) [PMID 14743216, 25036637, 33961781, 35271311]; FLI1 (BIND) [PMID 15494311, 15808510]; FLRT1 (BIND) [PMID 15494311, 15808510]; FOSL1 (BIND) [PMID 15494311, 15808510]; FOXO3 (BIND/BioGRID/HPRD) [PMID 15084260].
CHUK interacts with GAL (BIND) [PMID 15494311, 15808510]; GCN1 (IntAct/BioGRID) [PMID 32707033]; GGH (BioGRID) [PMID 33961781]; GLG1 (HPRD) [PMID 14743216]; GLI1 (BioGRID) [PMID 26603838]; GOLGA2 (BioGRID) [PMID 36736316]; GSTP1 (BIND) [PMID 15494311, 15808510]; GTF2E1 (BioGRID) [PMID 33961781]; GTF2E2 (BIND) [PMID 15808510]; GTF2H1 (BIND) [PMID 15494311, 15808510]; GTF2I (HPRD) [PMID 14743216]; H2AC20 (IntAct/BioGRID) [PMID 32707033]; H3C1 (BioGRID) [PMID 35918322]; H3C10 (BioGRID) [PMID 35918322]; H3C11 (BioGRID) [PMID 35918322]; H3C12 (BioGRID) [PMID 35918322]; H3C13 (BioGRID) [PMID 17643371]; H3C14 (BioGRID) [PMID 17643371]; H3C15 (BioGRID) [PMID 17643371]; H3C2 (BioGRID) [PMID 35918322]; H3C3 (BioGRID) [PMID 35918322]; H3C4 (BioGRID) [PMID 35918322]; H3C6 (BioGRID) [PMID 35918322]; H3C7 (BioGRID) [PMID 35918322]; H3C8 (BioGRID) [PMID 35918322].
CHUK interacts with HBB (BIND) [PMID 15494311, 15808510]; HBE1 (BIND) [PMID 15494311, 15808510]; HECTD3 (BioGRID) [PMID 35918322]; HERPUD1 (BIND) [PMID 15808510]; HEY1 (BIND) [PMID 15808510]; HNRNPA1 (BioGRID) [PMID 24720748]; HNRNPCL2 (BioGRID) [PMID 33961781]; HSP90AA1 (IntAct/DIP/BioGRID/HPRD) [PMID 11864612, 14743216, 19875381, 22384180, 33961781]; HSP90AB1 (IntAct/BioGRID/HPRD) [PMID 14743216, 33961781]; HSPA12A (BioGRID) [PMID 33961781]; HSPA9 (IntAct) [PMID 14743216]; HSPB1 (BioGRID) [PMID 16840786]; HTT (BioGRID) [PMID 20026656]; IFIT5 (BioGRID) [PMID 26334375]; IGF2 (BIND) [PMID 15494311, 15808510]; IGF2-AS (BIND) [PMID 15494311, 15808510]; IKBKB (BIND/IntAct/DIP/BioGRID/HPRD) [PMID 9346241, 9346484, 9346485, 9721103, 9751060, 9914500 and 40 more]; IKBKE (BioGRID/HPRD) [PMID 9914500, 14743216]; IKBKG (IntAct/DIP/BioGRID/HPRD) [PMID 9751060, 10733566, 10968790, 10980203, 11057907, 11080499 and 67 more]; INSYN2A (IntAct/BioGRID) [PMID 28514442, 33961781]; IQGAP2 (HPRD) [PMID 14743216]; IRAK1 (BioGRID/HPRD) [PMID 11096118, 18180283]; IRF5 (BioGRID) [PMID 19786094]; IRF7 (IntAct) [PMID 18922877]; IRS1 (BioGRID/HPRD) [PMID 12351658].
CHUK interacts with KCNK3 (IntAct) [PMID 36012204]; KCTD14 (BioGRID) [PMID 33961781]; KDF1 (BioGRID) [PMID 32239614]; KEAP1 (IntAct/BioGRID) [PMID 20600852, 30500824]; KLHL21 (BioGRID) [PMID 27387502]; KPNA2 (HPRD) [PMID 14743216]; KPNA3 (HPRD) [PMID 14743216]; LMO1 (BIND) [PMID 15494311, 15808510]; LPAR6 (HPRD) [PMID 14743216]; LRBA (BIND) [PMID 15494311]; LRPPRC (HPRD) [PMID 14743216]; LRRC14 (BioGRID) [PMID 27426725]; MAGED1 (BioGRID) [PMID 20100315]; MAP3K1 (BioGRID) [PMID 9689078, 9819420, 16286467]; MAP3K11 (BioGRID/HPRD) [PMID 10713178]; MAP3K14 (BIND/IntAct/DIP/BioGRID/HPRD) [PMID 9244310, 9346485, 9520446, 10094049, 10887201, 11278268 and 14 more]; MAP3K21 (IntAct) [PMID 26859459]; MAP3K3 (IntAct/BioGRID) [PMID 14636585, 14743216, 25241761]; MAP3K4 (BioGRID) [PMID 22547678]; MAP3K7 (IntAct/BioGRID/HPRD) [PMID 9742107, 10094049, 10187861, 12547194, 16893890, 20200282 and 4 more]; MAP3K8 (BioGRID/HPRD) [PMID 10072079, 14743216]; MAVS (IntAct) [PMID 16177806]; MCC (HPRD) [PMID 14743216]; MED13 (BIND) [PMID 15494311]; MEN1 (BIND) [PMID 15494311, 15808510].
CHUK interacts with MMP1 (BIND) [PMID 15494311, 15808510]; MRFAP1L1 (BioGRID) [PMID 33961781]; MRPL23 (BIND) [PMID 15494311, 15808510]; MTIF2 (HPRD) [PMID 14743216]; MTOR (BioGRID) [PMID 18490760, 18519641]; MTUS1 (BIND) [PMID 15808510]; MTX2 (HPRD) [PMID 14743216]; MYC (BIND/IntAct/BioGRID) [PMID 15808510, 21575199, 33461590]; MYH10 (IntAct) [PMID 14743216]; MYH11 (IntAct/BioGRID) [PMID 32707033]; MYH14 (IntAct/BioGRID) [PMID 14743216, 22863883, 32707033]; MYH9 (IntAct) [PMID 14743216]; MYL12A (IntAct/BioGRID) [PMID 14743216, 22863883]; MYL6 (IntAct) [PMID 14743216]; MYL9 (HPRD) [PMID 14743216]; MYO1D (IntAct) [PMID 14743216]; NBR1 (BioGRID) [PMID 33523920]; NCAM1 (BIND) [PMID 15494311, 15808510]; NCOA2 (IntAct) [PMID 11971985]; NCOA3 (IntAct/BioGRID/HPRD) [PMID 11971985, 15383283, 15808510, 16051665]; NCOR1 (BioGRID) [PMID 17630505]; NCOR2 (BIND/BioGRID) [PMID 15494311, 16382138]; NEK1 (BIND) [PMID 15494311]; NEK4 (IntAct/BioGRID) [PMID 25798074]; NFKB1 (IntAct/DIP/BioGRID/HPRD) [PMID 10469655, 11976329, 14743216, 25609649, 35271311].
CHUK interacts with NFKB2 (IntAct/DIP/BioGRID/HPRD) [PMID 14743216, 15140882, 16303288, 16651533, 17563756]; NFKBIA (BIND/IntAct/DIP/BioGRID/HPRD) [PMID 9244310, 9252186, 9346485, 9520446, 9689078, 9721103 and 51 more]; NFKBIB (IntAct/DIP/BioGRID/HPRD) [PMID 9252186, 9346485, 9689078, 11485410, 14743216, 33961781]; NFKBIE (IntAct/DIP/HPRD) [PMID 14743216]; NGFR (BioGRID) [PMID 12034707]; NLRC5 (IntAct/BioGRID) [PMID 20434986]; NLRP2 (BioGRID) [PMID 15456791]; NLRP4 (BioGRID/HPRD) [PMID 12093792]; NOTCH3 (HPRD) [PMID 17289033]; NPAS1 (BioGRID) [PMID 33961781]; NPRL2 (HPRD) [PMID 14743216]; NQO2 (BioGRID) [PMID 36736316]; NR2C2 (HPRD) [PMID 12547194]; NTRK1 (BioGRID) [PMID 25921289]; NUP98 (BIND) [PMID 15494311, 15808510]; PAF1 (BioGRID) [PMID 22863883]; PAX8 (IntAct/BioGRID) [PMID 21988832]; PBK (BIND) [PMID 15808510]; PC (BIND) [PMID 15494311, 15808510]; PDCD2 (HPRD) [PMID 14743216]; PDGFC (BIND) [PMID 15494311]; PEBP1 (HPRD) [PMID 11585904]; PENK (BIND) [PMID 15808510]; PIAS1 (BioGRID/HPRD) [PMID 17540171, 23032264, 30982983]; PKD2 (BIND) [PMID 15494311].
CHUK interacts with PKM (IntAct) [PMID 24606918]; PLBD1 (BioGRID) [PMID 33961781]; PLEKHB1 (BIND) [PMID 15494311, 15808510]; PLEKHG7 (BioGRID) [PMID 33961781]; POLR1B (HPRD) [PMID 14743216]; POLR1D (HPRD) [PMID 14743216]; POLR1E (HPRD) [PMID 14743216]; POLR1G (HPRD) [PMID 14743216]; POLR2H (HPRD) [PMID 14743216]; POLR2L (HPRD) [PMID 14743216]; PPM1B (IntAct/BioGRID) [PMID 14585847, 25241761]; PPP1CA (BioGRID) [PMID 18949366]; PPP2CA (IntAct/BioGRID) [PMID 16126728, 36736316]; PPP2CB (BioGRID) [PMID 36736316]; PPP4C (BioGRID) [PMID 27391343]; PPP4R1 (BioGRID) [PMID 27391343]; PPP4R2 (BioGRID) [PMID 27391343]; PPP6C (HPRD) [PMID 14743216]; PPP6R1 (HPRD) [PMID 14743216]; PRCP (BIND) [PMID 15494311, 15808510]; PRKCA (BioGRID) [PMID 10022904]; PRKCB (IntAct/BioGRID/HPRD) [PMID 12070292, 25241761]; PRKCD (BioGRID) [PMID 10022904]; PRKCE (IntAct/BioGRID) [PMID 32707033]; PRKCI (BioGRID/HPRD) [PMID 10022904, 10848576].
CHUK interacts with PRKCQ (BIND/BioGRID/HPRD) [PMID 15802604, 17363905, 20164171]; PRKDC (BioGRID/HPRD) [PMID 9632806]; PRKN (BioGRID) [PMID 35509820]; PSCA (BIND) [PMID 15808510]; PSG1 (IntAct/BioGRID) [PMID 28514442, 33961781]; PSG11 (BioGRID) [PMID 33961781]; PSMD9 (BioGRID) [PMID 24720748]; PTEN (BioGRID) [PMID 26787927]; PTPN11 (HPRD) [PMID 11136824]; PTPN13 (BIND) [PMID 15494311]; PVT1 (BIND) [PMID 15808510]; PYCARD (IntAct/BioGRID) [PMID 12486103]; PYGM (BIND) [PMID 15494311, 15808510]; QKI (BioGRID) [PMID 33961781]; RASAL2 (HPRD) [PMID 14743216]; RASGRP2 (BIND) [PMID 15494311, 15808510]; RBCK1 (DIP) [PMID 21455180]; RBL1 (BIND) [PMID 15494311, 15808510]; REL (HPRD) [PMID 14743216]; RELA (BIND/IntAct/DIP/BioGRID/HPRD) [PMID 8246997, 12842894, 14743216, 15489227, 15494311, 15808510 and 9 more]; RELB (IntAct/HPRD) [PMID 14743216]; RETSAT (BioGRID) [PMID 36736316]; RFC1 (BIND) [PMID 15494311]; RICTOR (BioGRID) [PMID 23872070]; RIPK1 (BioGRID) [PMID 10980203, 29955050].
CHUK interacts with RIPK2 (BioGRID) [PMID 22547678]; RNF11 (BioGRID) [PMID 31985874]; RNF31 (DIP) [PMID 21455180]; RNF8 (BioGRID) [PMID 28499869]; ROCK2 (IntAct) [PMID 12730857]; RPL27 (IntAct/BioGRID) [PMID 21988832]; RPL30 (HPRD) [PMID 14743216]; RPL4 (HPRD) [PMID 14743216]; RPL6 (HPRD) [PMID 14743216]; RPL8 (HPRD) [PMID 14743216]; RPP14 (HPRD) [PMID 14743216]; RPS11 (HPRD) [PMID 14743216]; RPS13 (HPRD) [PMID 14743216]; RPTOR (BioGRID) [PMID 18519641]; RRM1 (BIND) [PMID 15494311, 15808510]; RRM2B (BIND) [PMID 15808510]; SASH1 (BioGRID) [PMID 23776175]; SCARA5 (BIND) [PMID 15808510]; SEMA4C (BioGRID) [PMID 33961781]; SF1 (BIND) [PMID 15494311, 15808510]; SHARPIN (IntAct/DIP/BioGRID) [PMID 21455180]; SHC4 (IntAct/BioGRID) [PMID 28514442, 33961781]; SKP1 (HPRD) [PMID 14743216]; SKP2 (BioGRID) [PMID 29474632]; SLC1A2 (BIND) [PMID 15494311, 15808510].
CHUK interacts with SLC3A2 (BIND) [PMID 15494311, 15808510]; SLC6A5 (BIND) [PMID 15494311, 15808510]; SMAD2 (IntAct/DIP/BioGRID) [PMID 18268325]; SMAD3 (IntAct/DIP/BioGRID) [PMID 18268325]; SMN1 (BioGRID) [PMID 28214532]; SMN2 (BioGRID) [PMID 28214532]; SPATA2 (BioGRID) [PMID 27307491]; SPI1 (BIND) [PMID 15494311, 15808510]; SRC (IntAct/BioGRID/HPRD) [PMID 12707358, 15749833]; SRPK1 (IntAct/BioGRID) [PMID 23602568]; SRPK2 (IntAct/BioGRID) [PMID 23602568]; STAP2 (IntAct/BioGRID/HPRD) [PMID 16365431]; STAR (BIND) [PMID 15808510]; STMN2 (HPRD) [PMID 14743216]; STUB1 (BioGRID) [PMID 23322406]; SYT8 (BIND) [PMID 15494311, 15808510]; TAB2 (BioGRID) [PMID 15836773]; TANK (BIND/IntAct/BioGRID) [PMID 12133833, 30561431]; TAX1BP1 (IntAct) [PMID 21765415]; TBC1D1 (BIND) [PMID 15494311]; TCN1 (BIND) [PMID 15494311, 15808510]; TFRC (BioGRID) [PMID 23016877]; TGFBR1 (BIND) [PMID 15761153]; TMEM41B (BIND) [PMID 15494311, 15808510]; TNF (BioGRID) [PMID 20005846, 27307491, 27545878].
CHUK interacts with TNFAIP3 (BioGRID/HPRD) [PMID 11594795]; TNFRSF10B (BIND) [PMID 15808510]; TNFRSF1A (BioGRID/HPRD) [PMID 10755617, 18949366, 19150425, 21724995, 30420664]; TNFRSF1B (BioGRID) [PMID 19287455]; TNIP1 (HPRD) [PMID 14743216]; TNIP2 (IntAct/BioGRID/HPRD) [PMID 14743216, 21784860, 30561431]; TP53 (IntAct/BioGRID/HPRD) [PMID 11805286, 17434128, 32707033]; TP53INP1 (BIND) [PMID 15808510]; TP63 (BioGRID) [PMID 20145131]; TP73 (BioGRID) [PMID 17452332, 21482671]; TPM3 (IntAct) [PMID 14743216]; TPX2 (IntAct/DIP/BioGRID/HPRD) [PMID 17939994]; TRADD (BioGRID) [PMID 10980203]; TRAF1 (BioGRID) [PMID 12709429, 19287455]; TRAF2 (IntAct/BioGRID/HPRD) [PMID 9244310, 11359906, 19150425, 20449947, 23007157, 25241761]; TRAF3IP2 (BioGRID/HPRD) [PMID 10962033, 12943667]; TRAF4 (BioGRID) [PMID 22547678]; TRAF6 (BioGRID) [PMID 15836773, 36098982]; TRIM21 (IntAct) [PMID 11971985]; TRIM22 (BioGRID) [PMID 25510414]; TRIM27 (BioGRID) [PMID 16393995]; TRIM40 (BioGRID) [PMID 21474709]; TRIM5 (BIND) [PMID 15494311, 15808510]; TRIM55 (BIND) [PMID 15808510]; TRIM6 (BIND) [PMID 15494311, 15808510].
CHUK interacts with TRIM67 (BioGRID) [PMID 36215168]; TRPC4AP (BioGRID/HPRD) [PMID 14585990]; TSPAN32 (BIND) [PMID 15494311, 15808510]; TTC3 (IntAct) [PMID 35914814]; TUBA3C (IntAct) [PMID 14743216]; TUBA3D (IntAct) [PMID 14743216]; TUBB (IntAct) [PMID 14743216]; TUBB4A (IntAct) [PMID 14743216]; UBC (BioGRID) [PMID 28190767]; UBE2E3 (HPRD) [PMID 9409737]; UBE2I (BioGRID) [PMID 11853669]; UBE2N (BioGRID) [PMID 11057907]; UBXN6 (BioGRID) [PMID 33961781]; USP18 (BioGRID) [PMID 26240016]; USP32 (BioGRID) [PMID 33961781]; USP9X (HPRD) [PMID 14743216]; UVRAG (BIND) [PMID 15494311, 15808510]; WDR19 (BIND) [PMID 15494311]; WEE1 (BIND) [PMID 15494311, 15808510]; WHAMMP3 (BioGRID) [PMID 33961781]; XPO1 (BioGRID) [PMID 26673895]; ZBED10P (BioGRID) [PMID 33961781]; ZDHHC11 (BioGRID) [PMID 34490261]; ZFAT (BIND) [PMID 15808510]; ZPR1 (BIND) [PMID 15494311, 15808510].
CHUK is in a complex with AKAP8L (CORUM) [PMID 14743216]; ANKRD28 (CORUM) [PMID 14743216]; ATG16L1 (CORUM) [PMID 14743216]; BCL10 (CORUM) [PMID 15746428]; BIRC3 (CORUM) [PMID 20005846]; BTRC (CORUM) [PMID 14743216]; CASP8 (CORUM) [PMID 15746428]; CCAR1 (CORUM) [PMID 14743216]; CDC37 (CORUM) [PMID 14743216]; COPB2 (CORUM) [PMID 14743216]; CREBBP (CORUM) [PMID 11971985]; CUL1 (CORUM) [PMID 14743216]; DDX3X (CORUM) [PMID 14743216]; ELP1 (CORUM) [PMID 9751059]; ERC1 (CORUM) [PMID 15218148]; ESR1 (CORUM) [PMID 15808510]; FBL (CORUM) [PMID 14743216]; FBXW11 (CORUM) [PMID 14743216]; FBXW7 (CORUM) [PMID 14743216]; FKBP5 (CORUM) [PMID 14743216]; GLG1 (CORUM) [PMID 14743216]; GTF2I (CORUM) [PMID 14743216]; HSP90AA1 (CORUM) [PMID 14743216]; HSP90AB1 (CORUM) [PMID 14743216]; IKBKB (IntAct/CORUM) [PMID 9346485, 9751059, 9751060, 10893415, 11971985, 12620219 and 8 more].
CHUK is in a complex with IKBKE (CORUM) [PMID 14743216]; IKBKG (IntAct/CORUM) [PMID 9751060, 10893415, 11057907, 11971985, 12612076, 12620219 and 7 more]; IQGAP2 (CORUM) [PMID 14743216]; KPNA2 (CORUM) [PMID 14743216]; KPNA3 (CORUM) [PMID 14743216]; LRPPRC (CORUM) [PMID 14743216]; MALT1 (CORUM) [PMID 15746428]; MAP3K14 (CORUM) [PMID 9346485, 9751059, 14743216]; MAP3K7 (CORUM) [PMID 20005846]; MAP3K8 (CORUM) [PMID 14743216]; MCC (CORUM) [PMID 14743216]; MTIF2 (CORUM) [PMID 14743216]; NCOA2 (CORUM) [PMID 11971985]; NCOA3 (CORUM) [PMID 11971985, 15808510]; NFKB1 (CORUM) [PMID 14743216]; NFKB2 (CORUM) [PMID 14743216]; NFKBIA (CORUM) [PMID 9751059, 14743216]; NFKBIB (CORUM) [PMID 14743216]; NFKBIE (CORUM) [PMID 14743216]; PDCD2 (CORUM) [PMID 14743216]; POLR1A (CORUM) [PMID 14743216]; POLR1B (CORUM) [PMID 14743216]; POLR1D (CORUM) [PMID 14743216]; POLR1E (CORUM) [PMID 14743216]; POLR1G (CORUM) [PMID 14743216].
CHUK is in a complex with POLR2H (CORUM) [PMID 14743216]; POLR2L (CORUM) [PMID 14743216]; PPP6C (CORUM) [PMID 14743216]; PPP6R1 (CORUM) [PMID 14743216]; PPP6R2 (CORUM) [PMID 14743216]; RASAL2 (CORUM) [PMID 14743216]; RBCK1 (CORUM) [PMID 20005846]; REL (CORUM) [PMID 14743216]; RELA (CORUM) [PMID 9751059, 14743216]; RELB (CORUM) [PMID 14743216]; RIPK1 (CORUM) [PMID 20005846]; RNF31 (CORUM) [PMID 20005846]; RO60 (CORUM) [PMID 11971985]; RPL30 (CORUM) [PMID 14743216]; RPL4 (CORUM) [PMID 14743216]; RPL6 (CORUM) [PMID 14743216]; RPL8 (CORUM) [PMID 14743216]; RPS11 (CORUM) [PMID 14743216]; RPS13 (CORUM) [PMID 14743216]; SEC16A (CORUM) [PMID 14743216]; SKP1 (CORUM) [PMID 14743216]; SPAG9 (CORUM) [PMID 14743216]; TAB1 (CORUM) [PMID 20005846]; TAB2 (CORUM) [PMID 20005846]; TBK1 (CORUM) [PMID 14743216].
CHUK is in a complex with TNF (CORUM) [PMID 20005846]; TNFRSF1A (CORUM) [PMID 20005846]; TNIP1 (CORUM) [PMID 14743216, 20005846]; TNIP2 (CORUM) [PMID 14743216]; TRADD (CORUM) [PMID 20005846]; TRAF2 (CORUM) [PMID 20005846]; TXLNA (CORUM) [PMID 14743216]; USP2 (CORUM) [PMID 14743216].